GO term: very long-chain fatty-acyl-CoA metabolic process
Species: Bos taurus
Database: Gene Ontology annotations
Description: The chemical reactions and pathways involving very long-chain fatty-acyl-CoAs, any derivative of coenzyme A in which the sulfhydryl group is in a thioester linkage with a very long-chain fatty-acyl group. A very long-chain fatty acid has an aliphatic tail containing more than 22 carbons.
Identifier: GO:0036111
Synonyms: very long-chain fatty acyl CoA metabolic process; very long-chain fatty acyl-CoA metabolism
Parent terms: is a fatty-acyl-CoA metabolic process
Aspect: biological process
Evidence codes: IEA electronic annotation

Genes annotated directly (1):
- HSD17B4 (hydroxysteroid 17-beta dehydrogenase 4): involved in, IEA
